NSC-19803
Homo sapiens, DGIdb

Targets (11):
- BAZ2B (bromodomain adjacent to zinc finger domain 2B): DTC
- EHMT2 (euchromatic histone lysine methyltransferase 2): DTC
- FEN1 (flap structure-specific endonuclease 1): DTC
- GAA (alpha glucosidase): DTC
- KDM4A (lysine demethylase 4A): DTC
- KDM4E (lysine demethylase 4E): DTC
- MPI (mannose phosphate isomerase): DTC
- P4HB (prolyl 4-hydroxylase subunit beta): DTC
- POLI (DNA polymerase iota): DTC
- POLK (DNA polymerase kappa): DTC
- RECQL (RecQ like helicase): DTC
